Organism: Homo sapiens
Source: Enrichr library Virus-Host PPI P-HIPSTer 2020
Set type: human proteins that interact, or are predicted to interact, with a virus or viral protein
Resource: http://phipster.org/

Genes (76):
- APP (amyloid beta precursor protein)
- ARF6 (ARF GTPase 6)
- ARHGEF4 (Rho guanine nucleotide exchange factor 4)
- ARRB2 (arrestin beta 2)
- ATM (ATM serine/threonine kinase)
- B2M (beta-2-microglobulin)
- BRCA1 (BRCA1 DNA repair associated)
- CD101 (CD101 molecule)
- CD244 (CD244 molecule)
- CD4 (CD4 molecule)
- CD7 (CD7 molecule)
- CD79A (CD79a molecule)
- CD8A (CD8 subunit alpha)
- CD8B (CD8 subunit beta)
- CDK2 (cyclin dependent kinase 2)
- CSNK2A1 (casein kinase 2 alpha 1)
- CTLA4 (cytotoxic T-lymphocyte associated protein 4)
- CTNNB1 (catenin beta 1)
- CUL1 (cullin 1)
- CUL3 (cullin 3)
- DST (dystonin)
- EGFR (epidermal growth factor receptor)
- ESR1 (estrogen receptor 1)
- EZR (ezrin)
- FKBPL (FKBP prolyl isomerase like)
- FN1 (fibronectin 1)
- GPA33 (glycoprotein A33)
- GRB2 (growth factor receptor bound protein 2)
- HAPLN2 (hyaluronan and proteoglycan link protein 2)
- HSP90AA1 (heat shock protein 90 alpha family class A member 1)
- HSP90AB1 (heat shock protein 90 alpha family class B member 1)
- HSPA4 (heat shock protein family A (Hsp70) member 4)
- HSPA8 (heat shock protein family A (Hsp70) member 8)
- IGSF8 (immunoglobulin superfamily member 8)
- IGSF9 (immunoglobulin superfamily member 9)
- ITGA4 (integrin subunit alpha 4)
- ITGB4 (integrin subunit beta 4)
- KIR3DS1 (killer cell immunoglobulin like receptor, three Ig domains and short cytoplasmic tail 1)
- LILRB1 (leukocyte immunoglobulin like receptor B1)
- LILRB2 (leukocyte immunoglobulin like receptor B2)
- MSN (moesin)
- OGT (O-linked N-acetylglucosamine (GlcNAc) transferase)
- PLEC (plectin)
- PSMD1 (proteasome 26S subunit, non-ATPase 1)
- PSMD12 (proteasome 26S subunit, non-ATPase 12)
- PSMD4 (proteasome 26S subunit ubiquitin receptor, non-ATPase 4)
- PSME1 (proteasome activator subunit 1)
- PSME2 (proteasome activator subunit 2)
- PSME3 (proteasome activator subunit 3)
- PTK2 (protein tyrosine kinase 2)
- PTPRD (protein tyrosine phosphatase receptor type D)
- RPL13 (ribosomal protein L13)
- SFN (stratifin)
- SIRPA (signal regulatory protein alpha)
- SIRPB1 (signal regulatory protein beta 1)
- SIRPB2 (signal regulatory protein beta 2)
- SMAD3 (SMAD family member 3)
- SRC (SRC proto-oncogene, non-receptor tyrosine kinase)
- STAT1 (signal transducer and activator of transcription 1)
- STAT3 (signal transducer and activator of transcription 3)
- THY1 (Thy-1 cell surface antigen)
- TLN1 (talin 1)
- TP53 (tumor protein p53)
- TRGV3 (T cell receptor gamma variable 3)
- TRIM28 (tripartite motif containing 28)
- TTN (titin)
- VARS1 (valyl-tRNA synthetase 1)
- VCAM1 (vascular cell adhesion molecule 1)
- VPREB3 (V-set pre-B cell surrogate light chain 3)
- VSTM2B (V-set and transmembrane domain containing 2B)
- YWHAB (tyrosine 3-monooxygenase/tryptophan 5-monooxygenase activation protein beta)
- YWHAE (tyrosine 3-monooxygenase/tryptophan 5-monooxygenase activation protein epsilon)
- YWHAG (tyrosine 3-monooxygenase/tryptophan 5-monooxygenase activation protein gamma)
- YWHAH (tyrosine 3-monooxygenase/tryptophan 5-monooxygenase activation protein eta)
- YWHAQ (tyrosine 3-monooxygenase/tryptophan 5-monooxygenase activation protein theta)
- YWHAZ (tyrosine 3-monooxygenase/tryptophan 5-monooxygenase activation protein zeta)

Set: Murray Valley encephalitis virus envelope protein E
